alpha,alpha-trehalase activity
Schizosaccharomyces pombe, Gene Ontology annotations

Catalysis of the reaction: alpha,alpha-trehalose + H2O = 2 D-glucose.

Identifier: GO:0004555
Parent terms: is a trehalase activity
Aspect: molecular function
Evidence codes: IBA biological aspect of ancestor; IDA direct assay; IEA electronic annotation; IMP mutant phenotype

Genes annotated directly (1):
- ntp1 (alpha,alpha-trehalase Ntp1): enables, IMP (happens during cellular response to stress; part of trehalose catabolic process) PMID:10223994; IDA PMID:12153582; IMP PMID:15965643; IDA (part of spore germination) PMID:38889144; 3 more
